cell body
Macaca mulatta, Gene Ontology annotations

The portion of a cell bearing surface projections such as axons, dendrites, cilia, or flagella that includes the nucleus, but excludes all cell projections.

Identifier: GO:0044297
Synonyms: cell soma
Parent terms: is a cellular anatomical structure
Child terms with annotated genes: neuronal cell body (258); cell body membrane (16)
Aspect: cellular component
Evidence codes: IEA electronic annotation; ISS sequence or structural similarity

Genes annotated directly (5):
- CXADR (CXADR Ig-like cell adhesion molecule): located in, ISS
- ACTG2 (actin gamma 2, smooth muscle): located in, ISS (part of mesenchymal stem cell)
- ACTA2 (actin alpha 2, smooth muscle): located in, ISS (part of mesenchymal stem cell)
- ACTC1 (actin alpha cardiac muscle 1): located in, ISS (part of mesenchymal stem cell)
- DPYSL3 (dihydropyrimidinase like 3): located in, ISS

Genes annotated directly: located in, IEA (43):
- ACOT7 (acyl-CoA thioesterase 7)
- BRAF (B-Raf proto-oncogene, serine/threonine kinase)
- CALB1 (calbindin 1)
- CCT2 (chaperonin containing TCP1 subunit 2)
- CCT3 (chaperonin containing TCP1 subunit 3)
- CCT4 (chaperonin containing TCP1 subunit 4)
- CCT5 (chaperonin containing TCP1 subunit 5)
- CCT7 (chaperonin containing TCP1 subunit 7)
- CCT8 (chaperonin containing TCP1 subunit 8)
- CD200 (CD200 molecule)
- CD3E (CD3 epsilon subunit of T-cell receptor complex)
- CX3CL1 (C-X3-C motif chemokine ligand 1)
- EVX1 (even-skipped homeobox 1)
- FYN (FYN proto-oncogene, Src family tyrosine kinase)
- GABRA5 (gamma-aminobutyric acid type A receptor subunit alpha5)
- GFAP (glial fibrillary acidic protein)
- GNAI2 (G protein subunit alpha i2)
- GNAO1 (G protein subunit alpha o1)
- GNAZ (G protein subunit alpha z)
- GSK3B (glycogen synthase kinase 3 beta)
- HDAC6 (histone deacetylase 6)
- HSPA1L (heat shock protein family A (Hsp70) member 1 like)
- IL6ST (interleukin 6 cytokine family signal transducer)
- KCNJ10 (potassium inwardly rectifying channel subfamily J member 10)
- MAP2 (microtubule associated protein 2)
- MAPK8IP1 (mitogen-activated protein kinase 8 interacting protein 1)
- NAXE (NAD(P)HX epimerase)
- NF2 (NF2, moesin-ezrin-radixin like (MERLIN) tumor suppressor)
- PARK7 (Parkinsonism associated deglycase)
- PINK1 (PTEN induced kinase 1)
- PLXND1 (plexin D1)
- RIT2 (Ras like without CAAX 2)
- RNF112 (ring finger protein 112)
- SLC1A2 (solute carrier family 1 member 2)
- SLC2A13 (solute carrier family 2 member 13)
- STAU1 (staufen double-stranded RNA binding protein 1)
- TCP1 (t-complex 1)
- TMEM132E (transmembrane protein 132E)
- TRPV2 (transient receptor potential cation channel subfamily V member 2)
- TUBB (tubulin beta class I)
- USP33 (ubiquitin specific peptidase 33)
- WDR47 (WD repeat domain 47)
- ZPBP2 (zona pellucida binding protein 2)

Genes annotated directly: is active in, IEA (7):
WNK4, SCN11A, STK39, BLOC1S6, BMPR2, SYN1, PIP4K2A

Further genes annotated to more specific terms (250):
A0A1D5Q2R6, A0A5F7ZAB3, A0A5F7ZV16, AGFG1, ALCAM, AMIGO1, APOB, APOD, APP, ARHGEF2, ASCL1, ASTN2, ATOH7, ATP13A2, ATP1A3, ATP1B2, ATP2B2, ATP7A, ATXN10, AZIN2, BRINP1, BRINP2, BRINP3, CACNA1A, CACNA1B,
CACNA1C, CACNA1E, CADM2, CARTPT, CD22, CDC42, CDK5R1, CHRNA7, CIB1, CNNM1, CNTN2, COBL, CPLX1, CPLX2, CPNE5, CPNE6, CRH, CRMP1, CTNND2, CYP17A1, DAB2IP, DBNL, DCTN1, DENND1A, DHX36,
DIP2B, DNER, DPYSL2, DPYSL5, DSCAM, ELAVL4, ELOVL5, ENO2, EPHB2, EPM2A, ERMN, FBXO31, FCHSD1, FLRT1, FMR1, FRMD7, FZD3, G3BP1, GABRA2, GABRD, GAL, GAP43, GDPD5, GHRH, GIGYF2,
GLRA1, GNA12, GPM6A, GRIK2, GRIN3A, GRIN3B, HCFC1, HDAC1, HOGA1, HPN, HSP90AA1, HSP90AB1, IAPP, INPP5F, KCNA1, KCNA2, KCNB1, KCNB2, KCNC1, KCNC2, KCNC3, KCNC4, KCND1, KCND2, KCND3,
KCNE3, KCNK1, KCNN1, KCNN2, KCNN3, KCNN4, KCNQ1, KIF5A, KIF5C, KLHL1, KLHL14, KLHL24, KNCN, KNDC1, KREMEN1, L1CAM, LOC114669717, LOC708538, LOC715795, LRIT3, LRP4, LRRK2, MAP1A, MAP1B, MAP1S,
MAPK8IP2, MAST1, MBP, MME, MUL1, MYH10, MYO10, MYO1D, MYO6, NAPEPLD, NCAM1, NDEL1, NEURL1, NEUROG1, NGFR, NRSN1, NRSN2, NYX, OPRD1, OPRK1, OPRL1, OPRM1, P2RX6, P2RY12, PDE1A,
PDE1B, PDE1C, PDYN, PENK, PI4K2A, PICALM, PJVK, PMM1, PMM2, PNOC, PPP1R1B, PPP2R1A, PRKAA1, PRKAA2, PRKCZ, PSEN1, PTK7, PTPRF, PTPRS, RAB17, RAB1B, RAC3, RACK1, RGS8, RIN3,
RTN1, RTN4, RTN4R, RTN4RL1, RTN4RL2, S100A5, S100B, SARM1, SCN1A, SCN1B, SEMA4F, SERPINI1, SEZ6, SEZ6L, SEZ6L2, SHTN1, SIRT2, SKOR1, SLC12A2, SLC12A5, SLC1A1, SLC1A3, SLC22A3, SLC2A3, SLC38A7,
SLC3A2, SLC4A10, SLC4A8, SLC5A7, SLC6A1, SLC6A2, SLC6A3, SMN1, SNAP47, SNCA, SNCB, SNCG, SOD1, SORBS2, SORCS2, SPTBN2, SRD5A1, SRD5A2, SRR, STAU2, STMN2, STRN, STRN3, STRN4, SYAP1,
SYT5, TANC1, TBX21, TGFB2, TH, TMEM100, TMEM266, TMEM50A, TMPRSS3, TNN, TOP1, TPX2, TTBK1, TUBB3, TUBB4A, UBB, UBE2D4, UBXN2A, UCN, UNC5C, VPS13A, WDFY3, ZC4H2, ZNF804A, ZPR1
